microRNA set: ubiquitin protein ligase binding
Species: Homo sapiens
Database: miEAA, miRPathDB GO Molecular function mature

microRNAs (67):
hsa-let-7b-5p, hsa-miR-100-5p, hsa-miR-106a-5p, hsa-miR-106b-3p, hsa-miR-106b-5p, hsa-miR-107, hsa-miR-10b-5p, hsa-miR-1180-3p, hsa-miR-125a-5p, hsa-miR-125b-5p, hsa-miR-135a-5p, hsa-miR-135b-5p, hsa-miR-139-5p, hsa-miR-145-5p, hsa-miR-146a-5p, hsa-miR-149-5p, hsa-miR-155-3p, hsa-miR-15a-5p, hsa-miR-15b-5p, hsa-miR-16-5p, hsa-miR-17-5p, hsa-miR-181a-5p, hsa-miR-182-5p, hsa-miR-183-5p, hsa-miR-193b-3p,
hsa-miR-195-5p, hsa-miR-196b-5p, hsa-miR-199a-5p, hsa-miR-200c-5p, hsa-miR-205-5p, hsa-miR-208a-3p, hsa-miR-208b-3p, hsa-miR-20a-5p, hsa-miR-21-5p, hsa-miR-212-3p, hsa-miR-221-3p, hsa-miR-222-3p, hsa-miR-223-3p, hsa-miR-26a-5p, hsa-miR-27a-3p, hsa-miR-30a-5p, hsa-miR-30c-5p, hsa-miR-3175, hsa-miR-323a-3p, hsa-miR-324-5p, hsa-miR-331-3p, hsa-miR-34a-5p, hsa-miR-361-5p, hsa-miR-3658, hsa-miR-378a-3p,
hsa-miR-424-5p, hsa-miR-484, hsa-miR-491-5p, hsa-miR-497-5p, hsa-miR-503-5p, hsa-miR-518c-3p, hsa-miR-518f-3p, hsa-miR-550a-3p, hsa-miR-5702, hsa-miR-6732-5p, hsa-miR-708-5p, hsa-miR-744-5p, hsa-miR-877-5p, hsa-miR-92a-3p, hsa-miR-93-5p, hsa-miR-935, hsa-miR-96-5p
